# associative learning

Organism: Danio rerio
Source: Gene Ontology annotations
Aspect: biological process
Evidence codes: IBA biological aspect of ancestor; IMP mutant phenotype

Learning by associating a stimulus (the cause) with a particular outcome (the effect).

Genes annotated directly (3):
- shank2b (SH3 and multiple ankyrin repeat domains 2b): involved in, IBA
- adgrl3.1 (adhesion G protein-coupled receptor L3.1): acts upstream of or within, IMP PMID:39953207
- shank3b (SH3 and multiple ankyrin repeat domains 3b): involved in, IBA

Identifier: GO:0008306
Synonyms: classical conditioning; conditional learning; conditional response; Pavlovian conditioning
Parent terms: is a learning
